# GOBP_CELL_CYCLE_CHECKPOINT_SIGNALING

Organism: Homo sapiens
Source: MSigDB 2026.2.Hs, GO biological process

cell cycle checkpoint signaling

Members (190):
SPC24, FZR1, BRCA1, RAD17, CLSPN, CDKN1A, WDR76, BUB1B, RAD50, SPC25, DTL, NEK11, KNL1, H2AX, ERCC6, RBX1, AURKB, ZW10, STK38, DYNLL2, EME2, DUSP1, FANCD2, TP53BP1, MAD2L2,
DYNLRB1, NABP2, ZWINT, HUS1B, BRD4, RAD51, CHEK2, CDK1, CDCA8, NAE1, CDC5L, ATF2, USP44, BABAM2, CDC7, NABP1, MAD1L1, DYNLL1, TTI1, CENPF, PRP4K, EME1, MRNIP, HINFP, PARP9,
HUS1, FBXO6, ATM, FEM1B, CDK2, NOP53, DYNLT3, DYNLT1, TTK, UFL1, TSNAX, ETAA1, LYN, BUB3, KLHL22, RHNO1, TRIAP1, INTS3, DBF4, RPA4, MUS81, SPDL1, BARD1, INIP, ANAPC15,
DYNC1H1, RAD9A, RFC2, SKA1, PRAP1, PRPF19, TP53, CDC6, MAD2L1, RFWD3, KNTC1, PPP1R10, CRY1, RFC3, SKP1, HASPIN, IER3, WAC, SDE2, DGKZ, TRIM39, CDT1, ATR, GNB1L, BRCC3,
VPS4A, RPS27L, INCENP, NEK1, CDK5RAP3, GEN1, RAD1, ZFYVE19, CHEK1, INTS7, TRIP13, ABRAXAS1, MDC1, XRCC3, MAP3K20, MUC1, CDC14B, BABAM1, CDC20, BRCA2, PRKDC, CHFR, PLK3, RFC5, TPR,
HORMAD2, CDC45, RBBP8, CLOCK, BIRC5, BRSK1, BLM, CDK5RAP2, NBN, DYNC1LI1, TAOK1, TELO2, PLK1, PABIR1, AURKC, DNA2, CCAR2, LCMT1, DYNC1I1, SETMAR, TAOK3, FBXO31, UIMC1, CEP63, TIPIN,
CCNB1, BRIP1, DONSON, ZNF830, EIF2AK4, DOT1L, DYNLRB2, MAD2L1BP, NDC80, FOXN3, DYNC1I2, ZWILCH, RAD9B, IK, RINT1, NUF2, RFC4, E2F1, DTX3L, FBXO4, TIPRL, TAOK2, TTI2, TIMELESS, MRE11,
APC, CUL1, HORMAD1, TEX14, CHMP4C, ZNF207, TICRR, MBTPS1, USP28, BUB1, CCND1, TOPBP1, ATRIP, SKA3, RPA2

Exact source: GO:0000075
